Relations of Homo sapiens RNF115 in curated interaction databases, through Pathway Commons

RNF115 interacts with A2ML1 (BioGRID) [PMID 33961781]; ACP3 (BioGRID) [PMID 33961781]; ACP7 (BioGRID) [PMID 33961781]; AKT1 (BioGRID) [PMID 16123141]; ALOX12B (BioGRID) [PMID 33961781]; ANXA8 (BioGRID) [PMID 33961781]; APP (BioGRID) [PMID 21832049]; ATN1 (BioGRID) [PMID 22315970]; ATP12A (BioGRID) [PMID 33961781]; BAG6 (BioGRID) [PMID 24981174]; BIRC2 (IntAct/BioGRID) [PMID 30561431]; CALML3 (BioGRID) [PMID 33961781]; CALML5 (BioGRID) [PMID 33961781]; CDK10 (BioGRID) [PMID 22315970]; CHI3L2 (BioGRID) [PMID 33961781]; CRYBG1 (BioGRID) [PMID 33961781]; CST3 (BioGRID) [PMID 22315970]; CTSV (BioGRID) [PMID 33961781]; DAZAP2 (IntAct/BioGRID) [PMID 21516116, 25416956, 31515488]; DDX39A (BioGRID) [PMID 32393512]; DNAJB2 (BioGRID) [PMID 26186194, 33961781]; DOCK4 (BioGRID) [PMID 22315970]; DSG3 (BioGRID) [PMID 33961781]; EGFR (BioGRID) [PMID 23418353]; ELAVL1 (BioGRID) [PMID 19322201].
RNF115 interacts with ENTREP1 (IntAct) [PMID 34927784]; EVPL (BioGRID) [PMID 33961781]; FBXW11 (BioGRID) [PMID 25515538]; FCHSD1 (BioGRID) [PMID 33961781]; FOLR3 (BioGRID) [PMID 22315970]; GABRD (IntAct/BioGRID) [PMID 28514442, 33961781]; GLUL (BioGRID) [PMID 33961781]; GMCL2 (BioGRID) [PMID 33961781]; GSDMA (BioGRID) [PMID 33961781]; H2AX (BioGRID) [PMID 28536406]; HAL (BioGRID) [PMID 33961781]; HERC2 (IntAct/BioGRID) [PMID 26186194, 28514442]; HERC2P9 (BioGRID) [PMID 33961781]; HLA-DRA (BioGRID) [PMID 33961781]; HMGCS1 (BioGRID) [PMID 33961781]; HMOX1 (BioGRID) [PMID 33961781]; HRAS (BioGRID) [PMID 22315970]; HSP90B1 (BioGRID) [PMID 35343654]; IL1RN (BioGRID) [PMID 33961781]; IL36G (BioGRID) [PMID 33961781]; IL36RN (BioGRID) [PMID 33961781]; ISG15 (BioGRID) [PMID 34599178]; IVL (BioGRID) [PMID 33961781]; KDELR1 (IntAct/BioGRID) [PMID 28514442, 33961781]; KLK6 (BioGRID) [PMID 33961781].
RNF115 interacts with LCN2 (BioGRID) [PMID 33961781]; LGALS7 (BioGRID) [PMID 33961781]; LGALS7B (BioGRID) [PMID 33961781]; LMBR1L (BioGRID) [PMID 31073040]; MAVS (BioGRID) [PMID 33139700]; MDM2 (IntAct/BioGRID) [PMID 35044719]; MDM4 (IntAct/BioGRID) [PMID 25416956]; MFAP4 (BioGRID) [PMID 22315970]; MYC (BioGRID) [PMID 22844532]; NAGK (BioGRID) [PMID 33961781]; NDRG2 (BioGRID) [PMID 33961781]; NFKBIA (BioGRID) [PMID 28122985]; NRSN1 (BioGRID) [PMID 33961781]; NT5C3A (BioGRID) [PMID 33961781]; OR52R1 (BioGRID) [PMID 33961781]; PAPSS2 (BioGRID) [PMID 33961781]; PFDN5 (BioGRID) [PMID 22844532]; PLA2G4D (BioGRID) [PMID 33961781]; PPIA (BioGRID) [PMID 22315970]; PPL (BioGRID) [PMID 33961781]; PPP2R5A (BioGRID) [PMID 33961781]; PPP2R5B (BioGRID) [PMID 33961781]; PPP2R5C (BioGRID) [PMID 33961781]; PPP2R5D (BioGRID) [PMID 33961781]; PSEN2 (IntAct/BioGRID) [PMID 28514442].
RNF115 interacts with RAB13 (BioGRID) [PMID 35343654]; RAB1A (BioGRID) [PMID 33961781, 35343654]; RAB5A (BioGRID) [PMID 35343654]; RAB7A (BioGRID/HPRD) [PMID 12972561, 35343654]; RAB7B (BioGRID) [PMID 12972561]; RAD23A (BioGRID) [PMID 22315970]; RAD51 (BioGRID) [PMID 28536406]; RBCK1 (IntAct/BioGRID) [PMID 30561431]; RGS9BP (BioGRID) [PMID 33961781]; RPL18A (BioGRID) [PMID 18819927]; S100A7A (BioGRID) [PMID 33961781]; SCN1B (BioGRID) [PMID 33961781]; SERPINA3 (BioGRID) [PMID 33961781]; SERPINA9 (BioGRID) [PMID 33961781]; SERPINB13 (BioGRID) [PMID 33961781]; SERPINB2 (BioGRID) [PMID 33961781]; SERPINB3 (BioGRID) [PMID 33961781]; SERPINB4 (BioGRID) [PMID 33961781]; SERPINB7 (BioGRID) [PMID 33961781]; SFN (BioGRID) [PMID 22315970]; SLC10A7 (BioGRID) [PMID 33961781]; SLC17A2 (BioGRID) [PMID 33961781]; STAT3 (BioGRID) [PMID 33961781]; STING1 (BioGRID) [PMID 33139700]; SULT2B1 (BioGRID) [PMID 33961781].
RNF115 interacts with TANK (IntAct/BioGRID) [PMID 30561431]; TAX1BP1 (IntAct/BioGRID) [PMID 28514442, 33961781]; TGM1 (BioGRID) [PMID 33961781]; TLR3 (BioGRID) [PMID 35343654]; TLR4 (BioGRID) [PMID 35343654]; TLR7 (BioGRID) [PMID 35343654]; TLR9 (BioGRID) [PMID 35343654]; TMEM40 (BioGRID) [PMID 33961781]; TNIP1 (IntAct/BioGRID) [PMID 30561431]; TP53 (IntAct) [PMID 35044719]; TRADD (IntAct/BioGRID) [PMID 30561431]; TTR (BioGRID) [PMID 22844532]; TYMP (BioGRID) [PMID 33961781]; UBC (BioGRID) [PMID 18819927, 31494268]; UBE2D1 (IntAct/BioGRID) [PMID 19690564, 25416956, 31515488, 32296183]; UBE2D2 (IntAct/BioGRID) [PMID 18819927, 19690564, 23418353, 32296183, 33139700, 35343654]; UBE2D3 (IntAct/BioGRID) [PMID 19690564, 25416956, 32296183]; UBE2D4 (IntAct/BioGRID) [PMID 19690564, 25416956, 31515488, 32296183]; UBE2E1 (IntAct/BioGRID) [PMID 19690564]; UBE2E2 (IntAct/BioGRID) [PMID 32296183]; UBE2E3 (IntAct/BioGRID) [PMID 19690564, 32296183]; UBE2I (BioGRID) [PMID 18819927, 28122985]; UBE2N (BioGRID) [PMID 23418353]; UBE2W (IntAct/BioGRID) [PMID 19690564, 33961781]; UNC93B1 (BioGRID) [PMID 35343654].
RNF115 interacts with USP9X (BioGRID) [PMID 30689267]; VCP (IntAct/BioGRID) [PMID 27762274, 32814053]; YWHAB (BioGRID) [PMID 22315970, 35343654]; YWHAE (BioGRID) [PMID 35343654]; YWHAG (BioGRID) [PMID 35343654]; YWHAH (BioGRID) [PMID 35343654]; YWHAQ (BioGRID) [PMID 35343654]; YWHAZ (BioGRID) [PMID 35343654]; ZNRD2 (HPRD) [PMID 11591653].